Transcription factor: Mecp2 (methyl CpG binding protein 2)
Species: Mus musculus
Database: DoRothEA, low-confidence levels D and E
Confidence scale: A (highest, curated) to E (lowest, predicted from motifs or co-expression)

Confidence D, negative mode of regulation (6):
Igfbp3, Ccnd1, Esr1, Gad1, Reln, Tff1

Confidence D, positive mode of regulation (6):
Abcb1b, Cdkl5, Alox5, Dlx5, Abcb1a, Mgmt
